Organism: Homo sapiens
Source: ChEA3 tissue library, heart
Content: genes co-expressed with the factor in samples of this tissue

Co-expressed genes (300):
CNOT3 PTMS RPS16 PRKD2 RNF44 NRM CHERP WDR5 DCAF15 TCF3 POLDIP3 SF3A2 OTUD5 CCAR2 SF3B2 EDC3 DPM2 SAE1 RPL35 LYPLA2 CPSF4 GET4 KHDRBS1 RPL8 ACD
BICRA ERF NUP62 SMARCB1 NT5DC2 SMPD4 SETD1A CCDC120 PAK4 LSM2 RABL6 FBL NECTIN2 PRELID1 PIAS4 NELFA BCL2L12 SNRPA RPL18 SSRP1 C1orf35 RNPS1 MLST8 FUS HDGF
GSTP1 CCDC137 PHF13 PAFAH1B3 CNPY3 SCAF1 CRTC1 SHKBP1 SNRPB SSBP3 COPS7B THOC6 FGD1 LLGL2 RPL29 PRPF19 SYNGAP1 SURF2 XKR8 PABPN1 KHSRP SLC25A6 CCDC97 JPT2 BOD1
LAS1L RFX1 ATP6V0C SPOUT1 GTF2H4 KLF16 MARK4 ZNF581 RCE1 CNTROB STRN4 CUTA PPP4C CSNK1D TCEA2 ZNF212 TMEM9 SLC25A22 HNRNPUL1 MIER2 NHP2 RFXANK NME4 CDK4 ATIC
SNRPD2 CLK2 POC1A EFNA4 REEP4 DAZAP1 ABCF1 RPL28 PTPN23 CMTM3 BTF3 AGAP3 POLR1D FOXP4 VAV2 C11orf98 AGER VPS25 CA11 BACC1 RPL18A QARS PTBP1 UBA1 RPS5
GRIPAP1 TRAF7 TAF6 RPL10A MAP2K7 RPL12 ACIN1 AGPAT1 PTOV1 PSMB4 ZNF48 SIN3B RPLP2 EEIG1 CHTF18 KMT2B WDR45B GNB2 COASY SMARCD1 LSM4 GALE CPSF7 EIF3F PKMYT1
MED22 CLASRP CD2BP2 PQBP1 NELFB TRIM28 PGLS KDELR1 PRR12 ZC3H3 COMMD7 RPS2 PRMT1 RPS17 DHX34 REXO1 RNASEH2A RBP1 ATN1 CXXC1 CXXC5 GEMIN7 LRRC61 LIG1 R3HDM4
KPTN MCM7 BRSK1 SF3B4 ZMYND19 ATG4B REXO4 TRABD VANGL2 HNRNPM NOLC1 H2AX NELFE RPL27 FBXL12 PRPF6 NUDT1 TOP3B PGAP6 DBN1 HNRNPA0 LCMT1 GTPBP3 PFN1 TTC31
LMNB2 AATF PRKCSH CORO1B ARF3 CCNE1 MLLT1 ZNF777 SLC5A6 CFDP1 SEMA4C ATXN7L3 TBC1D13 MBD6 DCTPP1 NRBP1 PRXL2B CNDP2 HNRNPA3 TELO2 RTKN SLC25A5 MAP1S STARD3 GAR1
GGCT MAPK7 DDX54 MTG1 XAB2 BLMH TNPO2 CNIH2 TIMM13 COPS6 KLHDC4 RTN4R NOC4L SARS2 EFNA2 CDCA8 PSRC1 PATZ1 SART1 EIF3H C20orf96 RAB13 BYSL YJU2 KATNB1
MYBL2 SPPL3 WDR18 TEAD2 APEX1 PBX2 PYGO2 LIMD2 SNRPA1 C8orf33 ANP32B HDAC10 TM9SF4 POLA2 TEAD3 NLE1 UBTF EIF4H TRIP6 GIGYF1 ALDH16A1 UBE2C CACNB3 VSIG10L PHF23
ATAT1 TRAF2 TK1 GDI1 EIF4EBP1 MTA3 CDCA5 MANBAL TAB1 TECR ZNF579 THOP1 HMGB3 SLC75A1 NLGN2 APEX2 ARF5 SOX12 DDX27 PFDN2 B4GALT3 RUVBL1 ANO8 DLG4 TAF15

Transcription factor: PCGF2 (polycomb group ring finger 2)
